Organism: Mus musculus
Source: miEAA, miRWalk GO mature

microRNAs (34):
mmu-miR-20a-5p, mmu-miR-541-5p, mmu-miR-291a-3p, mmu-miR-10b-5p, mmu-miR-30e-5p, mmu-miR-34b-5p, mmu-miR-24-3p, mmu-miR-124-3p, mmu-miR-340-5p, mmu-miR-7b-5p, mmu-miR-290a-3p, mmu-miR-293-3p, mmu-miR-141-3p, mmu-miR-301b-3p, mmu-miR-146a-5p, mmu-let-7c-5p, mmu-miR-200a-3p, mmu-miR-190a-5p, mmu-miR-136-5p, mmu-miR-295-3p, mmu-miR-203-3p, mmu-miR-181a-5p, mmu-miR-294-3p, mmu-miR-758-3p, mmu-miR-92a-3p,
mmu-miR-297a-5p, mmu-miR-425-5p, mmu-miR-17-5p, mmu-miR-9-5p, mmu-miR-26b-5p, mmu-miR-15a-5p, mmu-miR-106b-5p, mmu-miR-292a-3p, mmu-miR-34a-5p

microRNA set: GO0030326 embryonic limb morphogenesis
